iModulon: Nickel iModulon
Species: Escherichia coli K-12 MG1655
Database: iModulonDB, dataset precise1k
Regulator: RpoN and NarL and NikR and Fnr
Function: Nickel sensing and uptake
Category: Uncharacterized
Overlap with the known regulon: precision 100%, recall 83%
Method: independent component analysis of an RNA expression compendium
Expression variance explained: 0.32%

Member genes:
- nikA (b3476): Ni(2(+)) ABC transporter periplasmic binding protein [Amino acid transport and metabolism]
- nikB (b3477): Ni(2(+)) ABC transporter membrane subunit NikB [Inorganic ion transport and metabolism]
- nikC (b3478): Ni(2(+)) ABC transporter membrane subunit NikC [Inorganic ion transport and metabolism]
- nikD (b3479): Ni(2(+)) ABC transporter ATP binding subunit NikD [Inorganic ion transport and metabolism]
- nikE (b3480): Ni(2(+)) ABC transporter ATP binding subunit NikE [Inorganic ion transport and metabolism]
